Organism: Homo sapiens
Source: DISEASES (Jensen lab), knowledge channel; confidence from 1 to 5

Genes annotated directly: confidence 5, MedlinePlus (9):
- ABCC8 (ATP binding cassette subfamily C member 8)
- GCK (glucokinase)
- GLUD1 (glutamate dehydrogenase 1)
- HADH (hydroxyacyl-CoA dehydrogenase)
- HNF1A (HNF1 homeobox A)
- HNF4A (hepatocyte nuclear factor 4 alpha)
- KCNJ11 (potassium inwardly rectifying channel subfamily J member 11)
- SLC16A1 (solute carrier family 16 member 1)
- UCP2 (uncoupling protein 2)

Further genes annotated to more specific terms (1):
CPT1A

Term: hypoglycemia
A glucose metabolism disease that is characterized by abnormally low levels of blood glucose.
Identifier: DOID:9993
Synonyms: Fasting Hypoglycemia; hypoglycaemia; Postabsorptive Hypoglycemia; Postprandial Hypoglycemia; Reactive Hypoglycemia
Parent terms: is a endocrine pancreas disease; is a glucose metabolism disease
Child terms with annotated genes: carnitine palmitoyltransferase I deficiency (1); hyperinsulinemic hypoglycemia (9)
